negative regulation of NK T cell activation (GO:0051134)
Mus musculus, miEAA, GO Annotations indirect mature

microRNAs (34):
mmu-miR-295-3p, mmu-miR-302d-3p, mmu-miR-30a-5p, mmu-miR-3470b, mmu-miR-24-3p, mmu-miR-150-5p, mmu-miR-30c-5p, mmu-miR-5101, mmu-miR-291a-3p, mmu-miR-294-3p, mmu-miR-5125, mmu-miR-291a-5p, mmu-miR-546, mmu-miR-713, mmu-miR-384-5p, mmu-miR-1194, mmu-miR-5127, mmu-miR-129-1-3p, mmu-miR-3106-5p, mmu-miR-1896, mmu-miR-302a-3p, mmu-miR-105, mmu-miR-302b-3p, mmu-miR-129-2-3p, mmu-miR-3064-5p,
mmu-miR-30b-5p, mmu-miR-3085-3p, mmu-miR-30d-5p, mmu-miR-291b-5p, mmu-miR-30e-5p, mmu-miR-3087-3p, mmu-miR-653-5p, mmu-miR-3110-5p, mmu-miR-3471
